Factor: FOXA1 (forkhead box A1)
Organism: Homo sapiens
Source: GTRD 20.06 (part 10 of 17)
Method: at least one ChIP-seq meta-cluster of the factor in the promoter, -1000 to +100 bp from the transcription start site

Bound genes, continued:
ENSG00000279966, ENSG00000279971, ENSG00000279976, ENSG00000279977, ENSG00000279981, ENSG00000279982, ENSG00000279983, ENSG00000279985, ENSG00000279986, ENSG00000279988, ENSG00000279989, ENSG00000279991, ENSG00000279992, ENSG00000279993, ENSG00000279994, ENSG00000279995, ENSG00000279996, ENSG00000280003, ENSG00000280004, ENSG00000280010, ENSG00000280022, ENSG00000280023, ENSG00000280024, ENSG00000280028, ENSG00000280032,
ENSG00000280035, ENSG00000280040, ENSG00000280041, ENSG00000280042, ENSG00000280044, ENSG00000280046, ENSG00000280047, ENSG00000280048, ENSG00000280049, ENSG00000280050, ENSG00000280054, ENSG00000280057, ENSG00000280059, ENSG00000280060, ENSG00000280061, ENSG00000280062, ENSG00000280063, ENSG00000280064, ENSG00000280068, ENSG00000280073, ENSG00000280077, ENSG00000280078, ENSG00000280082, ENSG00000280087, ENSG00000280088,
ENSG00000280089, ENSG00000280092, ENSG00000280093, ENSG00000280103, ENSG00000280104, ENSG00000280105, ENSG00000280106, ENSG00000280109, ENSG00000280115, ENSG00000280116, ENSG00000280120, ENSG00000280121, ENSG00000280124, ENSG00000280125, ENSG00000280127, ENSG00000280128, ENSG00000280129, ENSG00000280130, ENSG00000280131, ENSG00000280132, ENSG00000280136, ENSG00000280137, ENSG00000280138, ENSG00000280139, ENSG00000280140,
ENSG00000280141, ENSG00000280142, ENSG00000280147, ENSG00000280148, ENSG00000280149, ENSG00000280150, ENSG00000280151, ENSG00000280152, ENSG00000280154, ENSG00000280155, ENSG00000280157, ENSG00000280159, ENSG00000280160, ENSG00000280161, ENSG00000280162, ENSG00000280163, ENSG00000280167, ENSG00000280168, ENSG00000280170, ENSG00000280171, ENSG00000280173, ENSG00000280176, ENSG00000280177, ENSG00000280178, ENSG00000280182,
ENSG00000280183, ENSG00000280186, ENSG00000280187, ENSG00000280190, ENSG00000280193, ENSG00000280194, ENSG00000280196, ENSG00000280198, ENSG00000280200, ENSG00000280202, ENSG00000280205, ENSG00000280211, ENSG00000280212, ENSG00000280217, ENSG00000280220, ENSG00000280222, ENSG00000280225, ENSG00000280229, ENSG00000280231, ENSG00000280232, ENSG00000280233, ENSG00000280238, ENSG00000280239, ENSG00000280240, ENSG00000280241,
ENSG00000280247, ENSG00000280248, ENSG00000280249, ENSG00000280252, ENSG00000280255, ENSG00000280257, ENSG00000280260, ENSG00000280262, ENSG00000280264, ENSG00000280265, ENSG00000280274, ENSG00000280277, ENSG00000280280, ENSG00000280281, ENSG00000280284, ENSG00000280285, ENSG00000280291, ENSG00000280295, ENSG00000280298, ENSG00000280299, ENSG00000280302, ENSG00000280303, ENSG00000280304, ENSG00000280309, ENSG00000280310,
ENSG00000280311, ENSG00000280312, ENSG00000280316, ENSG00000280317, ENSG00000280319, ENSG00000280320, ENSG00000280323, ENSG00000280325, ENSG00000280326, ENSG00000280327, ENSG00000280329, ENSG00000280331, ENSG00000280332, ENSG00000280334, ENSG00000280335, ENSG00000280338, ENSG00000280339, ENSG00000280340, ENSG00000280345, ENSG00000280347, ENSG00000280351, ENSG00000280353, ENSG00000280354, ENSG00000280355, ENSG00000280357,
ENSG00000280359, ENSG00000280362, ENSG00000280363, ENSG00000280364, ENSG00000280365, ENSG00000280367, ENSG00000280369, ENSG00000280378, ENSG00000280379, ENSG00000280387, ENSG00000280388, ENSG00000280389, ENSG00000280390, ENSG00000280392, ENSG00000280393, ENSG00000280394, ENSG00000280399, ENSG00000280400, ENSG00000280406, ENSG00000280414, ENSG00000280415, ENSG00000280416, ENSG00000280417, ENSG00000280420, ENSG00000280423,
ENSG00000280426, ENSG00000280429, ENSG00000280431, ENSG00000280432, ENSG00000280439, ENSG00000280440, ENSG00000280444, ENSG00000280446, ENSG00000280447, ENSG00000280449, ENSG00000280451, ENSG00000280453, ENSG00000280454, ENSG00000280473, ENSG00000280485, ENSG00000280494, ENSG00000280530, ENSG00000280537, ENSG00000280554, ENSG00000280560, ENSG00000280571, ENSG00000280603, ENSG00000280607, ENSG00000280649, ENSG00000280671,
ENSG00000280683, ENSG00000280717, ENSG00000280734, ENSG00000280755, ENSG00000280778, ENSG00000280817, ENSG00000280828, ENSG00000280850, ENSG00000280852, ENSG00000280890, ENSG00000280893, ENSG00000280904, ENSG00000280916, ENSG00000280959, ENSG00000280968, ENSG00000280987, ENSG00000280991, ENSG00000281010, ENSG00000281039, ENSG00000281042, ENSG00000281071, ENSG00000281112, ENSG00000281126, ENSG00000281137, ENSG00000281159,
ENSG00000281162, ENSG00000281167, ENSG00000281182, ENSG00000281192, ENSG00000281227, ENSG00000281267, ENSG00000281269, ENSG00000281273, ENSG00000281311, ENSG00000281325, ENSG00000281344, ENSG00000281348, ENSG00000281359, ENSG00000281370, ENSG00000281420, ENSG00000281446, ENSG00000281469, ENSG00000281472, ENSG00000281490, ENSG00000281501, ENSG00000281523, ENSG00000281527, ENSG00000281548, ENSG00000281566, ENSG00000281571,
ENSG00000281584, ENSG00000281593, ENSG00000281602, ENSG00000281608, ENSG00000281613, ENSG00000281620, ENSG00000281635, ENSG00000281641, ENSG00000281655, ENSG00000281656, ENSG00000281657, ENSG00000281676, ENSG00000281721, ENSG00000281741, ENSG00000281760, ENSG00000281772, ENSG00000281781, ENSG00000281808, ENSG00000281825, ENSG00000281873, ENSG00000281880, ENSG00000281938, ENSG00000281941, ENSG00000281955, ENSG00000281974,
ENSG00000282024, ENSG00000282034, ENSG00000282097, ENSG00000282100, ENSG00000282111, ENSG00000282199, ENSG00000282206, ENSG00000282218, ENSG00000282278, ENSG00000282327, ENSG00000282381, ENSG00000282413, ENSG00000282501, ENSG00000282502, ENSG00000282508, ENSG00000282527, ENSG00000282682, ENSG00000282718, ENSG00000282728, ENSG00000282774, ENSG00000282804, ENSG00000282827, ENSG00000282834, ENSG00000282836, ENSG00000282840,
ENSG00000282852, ENSG00000282855, ENSG00000282870, ENSG00000282885, ENSG00000282890, ENSG00000282897, ENSG00000282907, ENSG00000282912, ENSG00000282922, ENSG00000282933, ENSG00000282940, ENSG00000282943, ENSG00000282949, ENSG00000282950, ENSG00000282960, ENSG00000282968, ENSG00000282975, ENSG00000282980, ENSG00000282988, ENSG00000282995, ENSG00000282996, ENSG00000283000, ENSG00000283005, ENSG00000283010, ENSG00000283016,
ENSG00000283023, ENSG00000283040, ENSG00000283064, ENSG00000283065, ENSG00000283084, ENSG00000283101, ENSG00000283108, ENSG00000283117, ENSG00000283123, ENSG00000283132, ENSG00000283138, ENSG00000283142, ENSG00000283143, ENSG00000283149, ENSG00000283151, ENSG00000283155, ENSG00000283156, ENSG00000283162, ENSG00000283176, ENSG00000283179, ENSG00000283186, ENSG00000283187, ENSG00000283189, ENSG00000283196, ENSG00000283197,
ENSG00000283198, ENSG00000283201, ENSG00000283202, ENSG00000283208, ENSG00000283214, ENSG00000283219, ENSG00000283220, ENSG00000283221, ENSG00000283224, ENSG00000283228, ENSG00000283233, ENSG00000283234, ENSG00000283241, ENSG00000283245, ENSG00000283246, ENSG00000283249, ENSG00000283251, ENSG00000283253, ENSG00000283257, ENSG00000283263, ENSG00000283265, ENSG00000283266, ENSG00000283269, ENSG00000283270, ENSG00000283294,
ENSG00000283299, ENSG00000283304, ENSG00000283310, ENSG00000283312, ENSG00000283321, ENSG00000283328, ENSG00000283332, ENSG00000283339, ENSG00000283352, ENSG00000283354, ENSG00000283355, ENSG00000283366, ENSG00000283367, ENSG00000283369, ENSG00000283376, ENSG00000283381, ENSG00000283382, ENSG00000283390, ENSG00000283393, ENSG00000283396, ENSG00000283403, ENSG00000283408, ENSG00000283411, ENSG00000283421, ENSG00000283430,
ENSG00000283445, ENSG00000283451, ENSG00000283452, ENSG00000283460, ENSG00000283467, ENSG00000283472, ENSG00000283479, ENSG00000283485, ENSG00000283495, ENSG00000283511, ENSG00000283515, ENSG00000283518, ENSG00000283519, ENSG00000283525, ENSG00000283528, ENSG00000283529, ENSG00000283533, ENSG00000283535, ENSG00000283549, ENSG00000283553, ENSG00000283563, ENSG00000283576, ENSG00000283577, ENSG00000283580, ENSG00000283582,
ENSG00000283583, ENSG00000283586, ENSG00000283590, ENSG00000283602, ENSG00000283618, ENSG00000283619, ENSG00000283623, ENSG00000283625, ENSG00000283627, ENSG00000283635, ENSG00000283652, ENSG00000283659, ENSG00000283663, ENSG00000283669, ENSG00000283686, ENTHD1, ENTPD1, ENTPD1-AS1, ENTPD2, ENTPD3, ENTPD3-AS1, ENTPD4, ENTPD5, ENTPD6, ENTPD7,
ENTPD8, ENTR1, ENTREP1, ENTREP2, ENTREP3, ENY2, EOGT, EOLA1, EOLA1-DT, EOLA2, EOLA2-DT, EOMES, EP300, EP300-AS1, EP400, EP400P1, EPAS1, EPB41, EPB41L1, EPB41L2, EPB41L3, EPB41L4A, EPB41L4A-AS3, EPB41L4A-DT, EPB41L4B,
EPB41L5, EPB42, EPC1, EPC1-AS1, EPC2, EPCAM, EPCIP, EPCIP-AS1, EPDR1, EPG5, EPGN, EPHA1, EPHA10, EPHA2, EPHA3, EPHA4, EPHA5, EPHA5-AS1, EPHA6, EPHA7, EPHB1, EPHB2, EPHB3, EPHB4, EPHB6,
EPHX1, EPHX2, EPHX3, EPHX4, EPIC1, EPIST, EPM2A, EPM2A-DT, EPM2AIP1, EPN1, EPN2, EPN2-AS1, EPN3, EPO, EPOP, EPOR, EPPIN, EPPIN-WFDC6, EPPK1, EPRS1, EPS15, EPS15-AS1, EPS15L1, EPS8, EPS8L1,
EPS8L2, EPS8L3, EPSTI1, EPYC, EQTN, ERAL1, ERAP1, ERAP2, ERBB2, ERBB3, ERBB4, ERBIN, ERC1, ERC2, ERCC1, ERCC2, ERCC3, ERCC4, ERCC5, ERCC6, ERCC6L, ERCC6L2, ERCC6L2-AS1, ERCC8, EREG,
ERF, ERFE, ERG, ERG28, ERGIC1, ERGIC2, ERGIC3, ERH, ERI1, ERI2, ERI3, ERI3-IT1, ERICH1, ERICH2, ERICH3, ERICH5, ERICH6, ERICH6-AS1, ERICH6B, ERLEC1, ERLIN1, ERLIN2, ERLN, ERLNC1, ERMAP,
ERMARD, ERMN, ERMP1, ERN1, ERN2, ERO1A, ERO1B, ERP27, ERP29, ERP44, ERRFI1, ERV3-1, ERVFC1, ERVFRD-1, ERVH48-1, ERVK3-1, ERVMER34-1, ERVV-2, ERVW-1, ESAM, ESAM-AS1, ESCO1, ESCO2, ESD, ESF1,
ESM1, ESPL1, ESPN, ESPNL, ESR1, ESR2, ESRG, ESRP1, ESRP2, ESRRA, ESRRB, ESRRG, ESS2, ESYT1, ESYT2, ESYT3, ETAA1, ETF1, ETFA, ETFB, ETFBKMT, ETFDH, ETFRF1, ETHE1, ETNK1,
ETNK1-DT, ETNK2, ETNPPL, ETS1, ETS1-AS1, ETS2, ETV1, ETV2, ETV3, ETV3L, ETV4, ETV5, ETV6, ETV7, EVA1A, EVA1A-AS, EVA1B, EVA1C, EVA1CP1, EVC, EVC2, EVI2A, EVI2B, EVI5, EVI5L,
EVL, EVPL, EVPLL, EVX1, EVX1-AS, EVX2, EWSAT1, EWSR1, EWSR1P2, EXD1, EXD2, EXD3, EXO1, EXO5, EXOC1, EXOC1L, EXOC2, EXOC3, EXOC3L1, EXOC3L4, EXOC4, EXOC5, EXOC5P1, EXOC6, EXOC6B,
EXOC7, EXOC8, EXOG, EXOSC1, EXOSC10, EXOSC2, EXOSC3, EXOSC4, EXOSC5, EXOSC6, EXOSC7, EXOSC8, EXOSC8P1, EXOSC9, EXPH5, EXT1, EXT2, EXTL1, EXTL2, EXTL3, EXTL3-AS1, EYA1, EYA2, EYA2-AS1, EYA3,
EYA4, EYS, EZH1, EZH2, EZHIP, EZR, EZR-AS1, F10, F10-AS1, F11, F11-AS1, F11R, F12, F13A1, F13B, F2, F2R, F2RL1, F2RL3, F3, F5, F7, F8, F9, FA2H,
FAABTP, FAAH, FAAH2, FAAP100, FAAP20, FAAP24, FABP1, FABP12, FABP12P1, FABP3, FABP5, FABP5P13, FABP5P3, FABP5P5, FABP5P6, FABP6, FABP7, FADD, FADS1, FADS2, FADS3, FADS6, FAF1, FAF1-AS1, FAF2,
FAF2P1, FAH, FAHD1, FAHD2A, FAHD2B, FAIM, FAIM2, FALEC, FAM107A, FAM107B, FAM110A, FAM110B, FAM110C, FAM110D, FAM111A, FAM111A-DT, FAM111B, FAM114A1, FAM114A2, FAM117A, FAM117B, FAM120A, FAM120AOS, FAM120B, FAM120C,
FAM124A, FAM124B, FAM131A, FAM131B, FAM131B-AS2, FAM131C, FAM133A, FAM133B, FAM133EP, FAM133FP, FAM133GP, FAM135A, FAM135A-AS1, FAM135B, FAM13A, FAM13B, FAM13C, FAM149A, FAM149B1, FAM149DP, FAM151A, FAM151AP1, FAM151B, FAM151B-DT, FAM153CP,
FAM156A, FAM157A, FAM161A, FAM161B, FAM162A, FAM162B, FAM163A, FAM163B, FAM167A, FAM167A-AS1, FAM168A, FAM168B, FAM169A, FAM169BP, FAM170A, FAM170B, FAM170B-AS1, FAM171A1, FAM171A2, FAM171B, FAM174A, FAM174A-DT, FAM174B, FAM174C, FAM177B,
FAM178B, FAM180A, FAM180B, FAM181A, FAM181A-AS1, FAM181B, FAM184A, FAM184B, FAM185A, FAM186A, FAM186B, FAM187A, FAM187B2P, FAM193A, FAM193B, FAM194C, FAM197Y10, FAM199X, FAM204A, FAM209A, FAM209B, FAM20A, FAM20B, FAM20C, FAM216A,
FAM217A, FAM217B, FAM218A, FAM219A, FAM219B, FAM21EP, FAM220A, FAM221A, FAM221B, FAM222A, FAM222A-AS1, FAM222B, FAM225A, FAM225B, FAM227A, FAM227B, FAM228A, FAM228B, FAM229A, FAM229B, FAM230I, FAM234A, FAM234B, FAM237A, FAM237B,
FAM240A, FAM240B, FAM241A, FAM241B, FAM242A, FAM24B, FAM25A, FAM25BP, FAM25EP, FAM25G, FAM27C, FAM30A, FAM32A, FAM3A, FAM3B, FAM3C, FAM3D, FAM3D-AS1, FAM41C, FAM43A, FAM43B, FAM47A, FAM47C, FAM47E, FAM47E-STBD1,
FAM50A, FAM50B, FAM53A, FAM53B, FAM53B-AS1, FAM66B, FAM66C, FAM76A, FAM76AP1, FAM76B, FAM78A, FAM78B, FAM81A, FAM81B, FAM86B1, FAM86B2, FAM86B2-DT, FAM86B3P, FAM86C1P, FAM86C2P, FAM86DP, FAM86EP, FAM86FP, FAM86GP, FAM86HP,
FAM86JP, FAM86KP, FAM86LP, FAM86MP, FAM87A, FAM87B, FAM88B, FAM89A, FAM89B, FAM8A1, FAM90A1, FAM90A10P, FAM91A1, FAM95B1, FAM95C, FAM99B, FAM9A, FAM9B, FAM9C, FAM9CP1, FAN1, FANCA, FANCB, FANCD2, FANCD2OS,
FANCD2P2, FANCE, FANCF, FANCG, FANCI, FANCL, FANCM, FANK1, FANK1-AS1, FAP, FAR1, FAR2, FAR2-AS1, FAR2P3, FAR2P4, FARP1, FARP2, FARS2, FARS2-AS1, FARS2-AS2, FARSA, FARSB, FAS, FASLG, FASN,
FASTK, FASTKD1, FASTKD2, FASTKD3, FASTKD4, FASTKD5, FAT1, FAT2, FAT3, FAT4, FATE1, FAU, FAUP3, FAUP4, FAXC, FAXDC2, FBF1, FBH1, FBL, FBLIM1, FBLL1, FBLN1, FBLN2, FBLN5, FBLN7,
FBN1, FBN1-DT, FBN2, FBN3, FBP1, FBP2, FBP2P1, FBRS, FBRSL1, FBXL12, FBXL13, FBXL14, FBXL15, FBXL16, FBXL17, FBXL18, FBXL19, FBXL19-AS1, FBXL2, FBXL20, FBXL22, FBXL3, FBXL4, FBXL5, FBXL6,
FBXL7, FBXL8, FBXL9P, FBXO10, FBXO11, FBXO15, FBXO16, FBXO17, FBXO2, FBXO21, FBXO22, FBXO24, FBXO25, FBXO27, FBXO28, FBXO3, FBXO30, FBXO31, FBXO32, FBXO33, FBXO34, FBXO34-AS1, FBXO36, FBXO38, FBXO39,
FBXO4, FBXO41, FBXO42, FBXO43, FBXO44, FBXO45, FBXO46, FBXO47, FBXO48, FBXO5, FBXO6, FBXO7, FBXO8, FBXO9, FBXW10B, FBXW11, FBXW2, FBXW4, FBXW5, FBXW7, FBXW7-AS1, FBXW8, FBXW9, FCAMR, FCAR,
FCER1G, FCER2, FCF1, FCF1P3, FCF1P4, FCF1P5, FCF1P9, FCGR2A, FCGR3A, FCGR3B, FCGRT, FCHO1, FCHO2, FCHSD1, FCHSD2, FCMR, FCN1, FCN3, FCRL1, FCRL2, FCRL3, FCRL3-AS1, FCRL4, FCRL5, FCRL6,
FCRLA, FCRLB, FCSK, FDCSP, FDFT1, FDPS, FDPSP1, FDPSP4, FDPSP6, FDPSP8, FDPSP9, FDX1, FDX2, FDXACB1, FDXR, FECH, FEM1A, FEM1AP2, FEM1B, FEN1, FENDRR, FER, FER1L4, FER1L5, FER1L6,
FER1L6-AS1, FER1L6-AS2, FERD3L, FERMT1, FERMT2, FERMT3, FERP1, FERRY3, FES, FETUB, FEV, FEZ2, FEZF1, FEZF1-AS1, FEZF2, FFAR2, FFAR3, FFAR4, FGA, FGB, FGD1, FGD2, FGD3, FGD4, FGD5,
FGD5-AS1, FGD5P1, FGD6, FGF1, FGF10, FGF10-AS1, FGF11, FGF12, FGF12-AS1, FGF12-AS2, FGF13, FGF13-AS1, FGF14, FGF14-IT1, FGF16, FGF18, FGF19, FGF2, FGF20, FGF21, FGF22, FGF23, FGF4, FGF5, FGF6,
FGF7, FGF8, FGF9, FGFBP1, FGFBP2, FGFBP3, FGFBP3-AS1, FGFR1, FGFR1OP2, FGFR2, FGFR3, FGFR3P2, FGFR3P3, FGFR3P4, FGFR3P6, FGFR4, FGFRL1, FGG, FGGY, FGL1, FGL2, FGR, FH, FHAD1, FHAD1-AS1,
FHDC1, FHIP1A, FHIP1A-DT, FHIP1B, FHIP2A, FHIP2B, FHIT, FHL1, FHL1P1, FHL2, FHL3, FHOD1, FHOD3, FIBCD1, FIBIN, FIBP, FICD, FIG4, FIGLA, FIGN, FIGNL1, FIGNL2, FIGNL2-DT, FILIP1, FILIP1L,
FILNC1, FIP1L1, FIRRE, FIRRM, FIS1, FITM1, FITM2, FIZ1, FJX1, FKBP10, FKBP11, FKBP14, FKBP15, FKBP1A, FKBP1B, FKBP1C, FKBP2, FKBP3, FKBP4, FKBP4P6, FKBP5, FKBP6, FKBP7, FKBP8, FKBP9,
FKBP9P1, FKBPL, FKRP, FKTN, FKTN-AS1, FLACC1, FLAD1, FLCN, FLG, FLG-AS1, FLG2, FLI1, FLII, FLJ12825, FLJ13224, FLJ16779, FLJ20712, FLJ30679, FLJ33534, FLJ38576, FLJ40194, FLJ40288, FLJ42393, FLJ46284, FLNA,
FLNB, FLNB-AS1, FLNC, FLNC-AS1, FLOT1, FLOT2, FLRT2, FLRT2-AS1, FLRT3, FLT1, FLT1P1, FLT3, FLT3LG, FLT4, FLVCR1, FLVCR1-DT, FLVCR2, FLVCR2-AS1, FLYWCH1, FLYWCH1P1, FLYWCH2, FMC1, FMC1-LUC7L2, FMN1, FMN2,
FMN2P1, FMNL1, FMNL2, FMNL3, FMO1, FMO2, FMO3, FMO4, FMO5, FMO6P, FMO7P, FMO9P, FMOD, FMR1, FMR1-AS1, FMR1NB, FN1, FN3K, FN3KRP, FNBP1, FNBP1L, FNBP4, FNDC1, FNDC1-AS1, FNDC1-IT1,
FNDC10, FNDC11, FNDC3A, FNDC3B, FNDC4, FNDC5, FNDC7, FNDC8, FNIP1, FNIP2, FNTA, FNTB, FO393415.3, FO393419.2, FO704657.1, FOCAD, FOCAD-AS1, FOLH1, FOLR1, FOLR2, FOLR3, FOLR3P1, FOS, FOSB, FOSL1,
FOSL2, FOSL2-AS1, FOXA1, FOXA2, FOXA3, FOXB1, FOXB2, FOXC1, FOXC2, FOXD1, FOXD2-AS1, FOXD3, FOXD3-AS1, FOXD4L4, FOXD4L5, FOXF1, FOXF2, FOXF2-DT, FOXG1, FOXH1, FOXI1, FOXI2, FOXI3, FOXJ1, FOXJ2,
FOXJ3, FOXK1, FOXK2, FOXL1, FOXL2, FOXL2NB, FOXM1, FOXN1, FOXN2, FOXN3, FOXN3-AS1, FOXN3-AS2, FOXN3P1, FOXN4, FOXO1, FOXO1B, FOXO3, FOXO4, FOXP1, FOXP1-AS1, FOXP2, FOXP4, FOXP4-AS1, FOXQ1, FOXR1,
FOXRED1, FOXRED2, FOXS1, FP325332.1, FP565171.1, FPGS, FPGT, FPGT-TNNI3K, FPR1, FPR2, FPR3, FRA10AC1, FRAS1, FRAT1, FRAT2, FREM1, FREM2, FREM3, FREY1, FRG1, FRG1-DT, FRG1BP, FRG1CP, FRG1FP, FRG1HP,
FRG1JP, FRG2KP, FRK, FRMD1, FRMD3, FRMD3-AS1, FRMD4A, FRMD4B, FRMD5, FRMD6, FRMD6-AS1, FRMD7, FRMD8, FRMD8P1, FRMPD1, FRMPD2, FRMPD3, FRMPD4, FRRS1, FRRS1L, FRS2, FRS3, FRY, FRYL, FRZB,
FSAF1, FSBP, FSCN1, FSCN2, FSCN3, FSD1, FSD1L, FSHB, FSIP1, FSIP2, FST, FSTL1, FSTL3, FSTL4, FSTL5, FTCD, FTCDNL1, FTH1, FTH1P10, FTH1P2, FTH1P22, FTH1P25, FTH1P6, FTHL17, FTHL18P,
FTL, FTLP10, FTLP16, FTLP18, FTLP19, FTLP20, FTMT, FTO, FTSJ1, FTSJ3, FTX, FUBP1, FUBP3, FUCA1, FUCA2, FUNDC1, FUNDC2, FUOM, FURIN, FUS, FUT1, FUT2, FUT3, FUT4, FUT5,
FUT6, FUT7, FUT8, FUT9, FUZ, FXN, FXNP2, FXR1, FXR2, FXYD1, FXYD2, FXYD3, FXYD5, FXYD6, FXYD6-AS1, FXYD6-FXYD2, FXYD7, FYB1, FYB2, FYCO1, FYN, FYRD1, FYTTD1, FZD1, FZD10,
FZD10-AS1, FZD2, FZD3, FZD4, FZD4-DT, FZD5, FZD6, FZD7, FZD8, FZD9, FZR1, G0S2, G2E3, G2E3-AS1, G2E3P1, G3BP1, G3BP1P1, G3BP2, G6PC1, G6PC2, G6PC3, G6PD, GAA, GAB1, GAB2,
GAB3, GAB4, GABARAP, GABARAPL1, GABARAPL2, GABARAPL3, GABBR1, GABBR2, GABPA, GABPB1, GABPB2, GABRA1, GABRA2, GABRA3, GABRA4, GABRA5, GABRA6, GABRA6-AS1, GABRB1, GABRB2, GABRB3, GABRE, GABRG2, GABRG3, GABRP,
GABRQ, GABRR1, GABRR2, GABRR3, GACAT1, GACAT2, GACAT3, GAD1, GAD2, GAD3P, GADD45A, GADD45B, GADD45G, GADD45GIP1, GADL1, GAGE10, GAK, GAL, GAL3ST1, GAL3ST2, GAL3ST4, GALC, GALE, GALK1, GALK2,
GALM, GALNS, GALNT1, GALNT10, GALNT11, GALNT12, GALNT13, GALNT13-AS1, GALNT14, GALNT15, GALNT16, GALNT17, GALNT18, GALNT18-AS1, GALNT2, GALNT3, GALNT4, GALNT5, GALNT6, GALNT7, GALNT7-DT, GALNT8, GALNT9, GALNTL5, GALNTL6,
GALP, GALR1, GALR2, GALT, GAMT, GAMTP2, GAN, GANAB, GANC, GAP43, GAPDH, GAPDHP22, GAPDHP47, GAPDHP49, GAPDHP50, GAPDHP51, GAPDHP52, GAPDHP53, GAPDHP57, GAPDHS, GAPLINC, GAPT, GAPVD1, GAR1, GAR1-DT,
GAREM1, GAREM2, GARIN1B, GARIN2, GARIN5A, GARIN5B, GARIN6, GARNL3, GARRE1, GARS1, GARS1P1, GART, GAS1, GAS1RR, GAS2, GAS2L1, GAS2L1P2, GAS2L2, GAS2L3, GAS5, GAS6, GAS6-DT, GAS7, GASK1A, GASK1B,
GASK1B-AS1, GAST, GATA1, GATA2, GATA3, GATA3-AS1, GATA4, GATA5, GATA6, GATA6-AS1, GATAD1, GATAD2A, GATAD2B, GATB, GATC, GATD1, GATD1-DT, GATM, GAU1, GBA1, GBA1LP, GBA2, GBA3, GBE1, GBF1,
GBGT1, GBP1, GBP1P1, GBP2, GBP3, GBP4, GBP5, GBP6, GBP7, GBX1, GBX2, GBX2-AS1, GC, GCA, GCAT, GCATP1, GCAWKR, GCC1, GCC2, GCC2-AS1, GCDH, GCFC2, GCG, GCGR, GCH1,
GCHFR, GCK, GCKR, GCLC, GCLC-AS1, GCLM, GCM1, GCN1, GCNA, GCNT1, GCNT2, GCNT2P1, GCNT3, GCNT4, GCNT7, GCOM1, GCSAM, GCSAML, GCSH, GCSHP2, GCSHP5, GCSIR, GDA, GDAP1, GDAP1L1,
GDAP2, GDE1, GDF1, GDF10, GDF11, GDF15, GDF2, GDF3, GDF5, GDF6, GDF7, GDF9, GDI1, GDI2, GDI2P2, GDNF, GDPD1, GDPD2, GDPD3, GDPD4, GDPD5, GDPGP1, GEM, GEMIN2, GEMIN4,
GEMIN5, GEMIN6, GEMIN7, GEMIN8, GEN1, GET1, GET1P1, GET3, GET4, GFAP, GFER, GFI1, GFI1B, GFM1, GFM2, GFOD1, GFOD2, GFOD3P, GFPT1, GFPT2, GFRA1, GFRA2, GFRA3, GFRA4, GFRAL,
GFUS, GFY, GGA1, GGA2, GGA3, GGACT, GGCT, GGCTP1, GGCX, GGH, GGN, GGNBP2, GGPS1, GGT1, GGT5, GGT6, GGT7, GGTA1, GGTA2P, GGTLC1, GGTLC2, GGTLC4P, GH1, GH2, GHDC,
GHET1, GHITM, GHR, GHRH, GHRHR, GHRL, GHRLOS, GHSR, GID4, GID8, GIGYF1, GIGYF2, GIHCG, GIMAP2, GIMAP5, GIMAP7, GIMAP8, GIN1, GINM1, GINS1, GINS2, GINS3, GINS4, GIP, GIPC1,
GIPC2, GIPC3, GIPR, GIRGL, GIT1, GIT2, GJA1, GJA3, GJA4, GJA5, GJA9, GJB1, GJB2, GJB3, GJB4, GJB5, GJB6, GJB7, GJC1, GJC3, GJD2, GJD2-DT, GJD4-AS1, GK, GK2,
GK3, GK5, GKAP1, GKN2, GLA, GLB1, GLB1L, GLB1L2, GLB1L3, GLCCI1, GLCE, GLDC, GLDN, GLE1, GLG1, GLI1, GLI2, GLI3, GLI4, GLIDR, GLIPR1, GLIPR1L1, GLIPR1L2, GLIPR2, GLIS1,
GLIS2, GLIS2-AS1, GLIS3, GLIS3-AS1, GLMN, GLMP, GLO1, GLOD4, GLOD5, GLP1R, GLP2R, GLRA1, GLRA3, GLRB, GLRX, GLRX2, GLRX3, GLRX5, GLRX5P3, GLS, GLS2, GLT1D1, GLT6D1, GLT8D1, GLT8D2,
GLTC1, GLTP, GLTPD2, GLUD1, GLUD1P2, GLUD1P3, GLUD2, GLUL, GLULP1, GLULP4, GLYAT, GLYATL1, GLYATL1-AS1, GLYATL1P1, GLYATL2, GLYATL3, GLYCAM1, GLYCTK, GLYR1, GLYR1P1, GM2A, GM2AP2, GMCL1, GMCL1P2, GMCL2,
GMDS, GMDS-DT, GMEB1, GMEB2, GMFB, GMFG, GMIP, GML, GMNC, GMNN, GMPPA, GMPPB, GMPR, GMPR2, GMPS, GMPSP1, GNA11, GNA12, GNA13, GNA14, GNA14-AS1, GNA15, GNA15-DT, GNAI1, GNAI2,
GNAI3, GNAL, GNAO1, GNAO1-DT, GNAQ, GNAS, GNAS-AS1, GNAT1, GNAT2, GNAT3, GNAZ, GNB1, GNB1-DT, GNB1L, GNB2, GNB3, GNB4, GNB5, GNE, GNG10, GNG12, GNG12-AS1, GNG13, GNG2, GNG3,
GNG4, GNG5, GNG5B, GNG7, GNG8, GNGT1, GNGT2, GNL1, GNL2, GNL2P1, GNL3, GNL3L, GNLY, GNMT, GNPAT, GNPDA1, GNPDA2, GNPNAT1, GNPTAB, GNPTG, GNRH1, GNRH2, GNRHR, GNRHR2, GNRHR2P1,
GNS, GOLGA1, GOLGA2, GOLGA2P11, GOLGA2P5, GOLGA2P9, GOLGA3, GOLGA4, GOLGA4-AS1, GOLGA5, GOLGA6A, GOLGA6L25, GOLGA6L6, GOLGA7, GOLGA7B, GOLGA7B-DT, GOLGA8A, GOLGA8B, GOLGA8M, GOLGA8R, GOLGB1, GOLIM4, GOLM1, GOLM2, GOLPH3,
GOLPH3L, GOLT1A, GOLT1B, GON4L, GON7, GOPC, GORAB, GORAB-AS1, GORASP1, GORASP2, GOSR1, GOSR2, GOT1, GOT1-DT, GOT1L1, GOT2, GOT2P1, GOT2P3, GOT2P6, GOT2P7, GP1BA, GP1BB, GP2, GP5, GP6,
GP9, GPA33, GPAA1, GPALPP1, GPAM, GPANK1, GPAT3, GPAT4, GPATCH1, GPATCH11, GPATCH2, GPATCH2L, GPATCH3, GPATCH4, GPATCH8, GPBAR1, GPBP1, GPBP1L1, GPC1, GPC1-AS1, GPC2, GPC3, GPC4, GPC5, GPC5-AS1,
GPC6, GPC6-AS1, GPCPD1, GPD1, GPD1L, GPD2, GPER1, GPHA2, GPHB5, GPHN, GPHRA, GPHRB, GPI, GPIHBP1, GPKOW, GPLD1, GPM6A, GPM6B, GPN1, GPN2, GPN2-AS1, GPN3, GPNMB, GPR101, GPR107,
GPR108, GPR119, GPR135, GPR137, GPR137B, GPR137C, GPR139, GPR141, GPR142, GPR143, GPR146, GPR148, GPR149, GPR15, GPR150, GPR151, GPR152, GPR153, GPR155, GPR156, GPR157, GPR158, GPR158-AS1, GPR15LG, GPR160,
GPR161, GPR162, GPR166P, GPR17, GPR171, GPR176, GPR176-DT, GPR179, GPR18, GPR180, GPR183, GPR19, GPR199P, GPR20, GPR22, GPR25, GPR27, GPR3, GPR33, GPR34, GPR35, GPR37, GPR37L1, GPR39, GPR45,
GPR50, GPR52, GPR55, GPR6, GPR61, GPR62, GPR63, GPR65, GPR68, GPR75, GPR75-ASB3, GPR78, GPR82, GPR83, GPR85, GPR87, GPR89P, GPRACR, GPRASP1, GPRASP2, GPRASP3, GPRC5A, GPRC5B, GPRC5C, GPRC5D,
GPRC5D-AS1, GPRIN1, GPRIN2, GPRIN3, GPS1, GPS2, GPS2P1, GPS2P2, GPSM1, GPSM2, GPSM3, GPT, GPT2, GPX1, GPX2, GPX3, GPX4, GPX5, GPX6, GPX7, GPX8, GRAMD1A, GRAMD1B, GRAMD1C, GRAMD2A,
GRAMD2B, GRAMD4, GRAMD4P7, GRAMD4P8, GRAP2, GRASLND, GRB10, GRB14, GRB2, GRB7, GREB1, GREB1L, GREB1L-AS1, GREB1L-DT, GREM1, GREM1-AS1, GREM2, GREP1, GRHL1, GRHL2, GRHL2-DT, GRHL3, GRHPR, GRIA1, GRIA2,
GRIA3, GRIA4, GRID1, GRID1-AS2, GRID2, GRID2IP, GRIFIN, GRIK1, GRIK1-AS3, GRIK2, GRIK3, GRIK4, GRIK5, GRIN1, GRIN2A, GRIN2B, GRIN2C, GRIN2D, GRIN3A, GRIN3B, GRINA, GRIP1, GRIP2, GRIPAP1, GRK1,
GRK2, GRK3, GRK3-AS1, GRK4, GRK5, GRK5-AS1, GRK6, GRM1, GRM2, GRM3, GRM4, GRM5, GRM5-AS1, GRM5P1, GRM6, GRM7, GRM7-AS2, GRM7-AS3, GRM8, GRM8-AS1, GRN, GRP, GRPEL1, GRPEL2, GRPR,
GRSF1, GRTP1, GRTP1-AS1, GRWD1, GRXCR1, GS1-204I12.4, GS1-24F4.2, GS1-279B7.1, GS1-600G8.3, GSAP, GSC, GSC2, GSDMA, GSDMB, GSDMC, GSDMD, GSDME, GSE1, GSE1-AS1, GSEC, GSG1, GSG1L, GSG1L2, GSK3A, GSK3B,
GSK3B-DT, GSKIP, GSN, GSN-AS1, GSPT1, GSPT2, GSR, GSS, GSTA1, GSTA2, GSTA3, GSTA4, GSTA5, GSTA6P, GSTA9P, GSTCD, GSTK1, GSTM2, GSTM3, GSTM3P1, GSTM4, GSTM5, GSTO1, GSTO2, GSTO3P,
GSTP1, GSTT4, GSTZ1, GSX1, GSX2, GTF2A1, GTF2A1-AS1, GTF2A1L, GTF2A2, GTF2B, GTF2E1, GTF2E2, GTF2F1, GTF2F2, GTF2H1, GTF2H2C, GTF2H3, GTF2H4, GTF2H5, GTF2I, GTF2I-AS1, GTF2IP1, GTF2IP12, GTF2IP14, GTF2IP15,
GTF2IP4, GTF2IP5, GTF2IP9, GTF2IRD1, GTF2IRD1P1, GTF2IRD2, GTF2IRD2B, GTF2IRD2P1, GTF3A, GTF3AP2, GTF3C1, GTF3C2, GTF3C2-AS1, GTF3C2-AS2, GTF3C3, GTF3C4, GTF3C5, GTF3C6, GTPBP1, GTPBP2, GTPBP3, GTPBP4, GTPBP6, GTPBP8, GTSE1,
GTSE1-DT, GTSF1, GTSF1L, GUCA1A, GUCA1B, GUCA2A, GUCA2B, GUCD1, GUCY1A1, GUCY1A2, GUCY1B1, GUCY1B2, GUCY2C, GUCY2GP, GUF1, GUK1, GULP1, GUSB, GUSBP1, GUSBP11, GUSBP12, GUSBP2, GUSBP5, GVINP1, GVQW3,
GXYLT1, GXYLT1P5, GXYLT1P6, GXYLT1P7, GXYLT2, GYG1, GYG1P1, GYG2, GYG2P1, GYG2P2, GYPA, GYPC, GYS1, GYS2, GZF1, GZMB, GZMK, GZMM, H1-0, H1-1, H1-10, H1-2, H1-3, H1-4, H1-5,
H1-6, H1-8, H1-9P, H2AC1, H2AC10P, H2AC11, H2AC12, H2AC13, H2AC14, H2AC15, H2AC16, H2AC17, H2AC20, H2AC21, H2AC25, H2AC2P, H2AC4, H2AC6, H2AC7, H2AC8, H2AC9P, H2AJ, H2AL3, H2AX, H2AZ1,
H2AZ2, H2AZ2-DT, H2BC1, H2BC10, H2BC11, H2BC12, H2BC13, H2BC14, H2BC15, H2BC16P, H2BC17, H2BC18, H2BC20P, H2BC21, H2BC26, H2BC27P, H2BC2P, H2BC3, H2BC4, H2BC5, H2BC6, H2BC7, H2BC8, H2BC9, H2BP1,
H2BP3, H2BP7, H2BP8, H2BP9, H2BW1, H2BW2, H3-3A, H3-3B, H3-4, H3-5, H3C1, H3C10, H3C11, H3C12, H3C13, H3C4, H3C5P, H3C6, H3C7, H3C8, H3C9P, H3P1, H3P15, H3P3, H3P30,
H3P32, H3P33, H3P34, H3P36, H3P4, H3P41, H3P42, H3P43, H3P7, H3P9, H3Y1, H4C1, H4C11, H4C12, H4C13, H4C16, H4C2, H4C3, H4C4, H4C5, H4C6, H4C7, H4C8, H6PD, HAAO,
HABP2, HABP4, HACD1, HACD2, HACD3, HACD4, HACE1, HACL1, HACL2, HADH, HADHA, HADHB, HAGH, HAGHL, HAGLR, HAL, HAMP, HAND1, HAND2, HAND2-AS1, HAO1, HAO2, HAO2-IT1, HAP1, HAPLN1,
HAPLN2, HAPLN3, HAPSTR1, HAPSTR2, HAR1B, HARBI1, HARS1, HARS2, HAS1, HAS2, HAS2-AS1, HAS3, HASPIN, HAT1, HAUS1, HAUS2, HAUS3, HAUS4, HAUS5, HAUS5-DT, HAUS6, HAUS7, HAUS8, HAUS8P1, HAVCR1,
HAVCR1P2, HAVCR2, HAX1, HBA1, HBA2, HBAP1, HBB, HBEGF, HBG1, HBG2, HBM, HBP1, HBQ1, HBS1L, HBZ, HBZP1, HCAR1, HCAR2, HCAR3, HCCAT5, HCCS, HCCS-DT, HCFC1, HCFC1-AS1, HCFC1R1,
HCFC2, HCG11, HCG15, HCG18, HCG20, HCG22, HCG25, HCG27, HCG4P8, HCG9, HCK, HCLS1, HCN1, HCN3, HCP5, HCP5B, HCRTR1, HCRTR2, HDAC1, HDAC10, HDAC11, HDAC11-AS1, HDAC1P2, HDAC2, HDAC3,
HDAC4, HDAC4-AS1, HDAC5, HDAC6, HDAC7, HDAC8, HDAC9, HDC, HDDC2, HDDC3, HDGF, HDGFL1, HDGFL2, HDGFL3, HDHD2, HDHD3, HDHD5, HDHD5-AS1, HDIP1, HDLBP, HDX, HEATR1, HEATR3, HEATR4, HEATR5A,
HEATR5A-DT, HEATR5B, HEATR6, HEATR9, HEBP1, HEBP2, HECA, HECTD1, HECTD2, HECTD3, HECTD4, HECW1, HECW2, HECW2-AS1, HEG1, HEIH, HELB, HELLS, HELQ, HELT, HELZ, HELZ2, HEMGN, HEMK1, HEMK2,
HENMT1, HEPACAM, HEPACAM2, HEPH, HEPN1, HERC1, HERC2, HERC2P2, HERC3, HERC4, HERC5, HERC6, HERPUD1, HERPUD2, HERPUD2-AS1, HES1, HES2, HES3, HES4, HES5, HES6, HES7, HESX1, HEXA, HEXA-AS1,
HEXB, HEXD, HEXIM1, HEXIM2, HEXIM2-AS2, HEY1, HEY2, HEY2-AS1, HEYL, HFE, HFM1, HGD, HGF, HGFAC, HGH1, HGS, HGSNAT, HHAT, HHATL, HHATL-AS1, HHEX, HHIP, HHIP-AS1, HHIPL2, HHLA1,
HHLA2, HIBADH, HIBCH, HIC1, HIC2, HID1, HID1-AS1, HIF1A, HIF1A-AS3, HIF1AN, HIF1AP1, HIF3A, HIGD1A, HIGD1AP13, HIGD1AP8, HIGD1C, HIGD2A, HIGD2AP1, HIGD2B, HIKESHI, HIKESHIP2, HIKESHIP3, HILPDA, HILPDA-AS1, HINFP,
HINT1, HINT2, HINT3, HIP1, HIP1R, HIPK1, HIPK1-AS1, HIPK2, HIPK3, HIRA, HIRIP3, HISLA, HIST1H3B, HIST1H3C, HIST2H2AA3, HIST2H2AA4, HIST2H2BB, HIVEP1, HIVEP2, HIVEP3, HJURP, HJV, HK1, HK2, HK2-DT,
HK3, HLA-A, HLA-B, HLA-C, HLA-DMA, HLA-DMB, HLA-DOA, HLA-DOB, HLA-DPA1, HLA-DPB1, HLA-DPB2, HLA-DQA1, HLA-DQA2, HLA-DQB1, HLA-DQB1-AS1, HLA-DQB2, HLA-DRA, HLA-DRB6, HLA-E, HLA-F, HLA-F-AS1, HLA-G, HLA-H, HLA-J, HLA-K,
HLA-L, HLA-V, HLA-Z, HLCS, HLCS-AS1, HLF, HLMR1, HLTF, HLTF-AS1, HLX, HLX-AS1, HM13, HM13-AS1, HM13-IT1, HMBOX1, HMBS, HMCES, HMCN1, HMCN2, HMG20A, HMG20B, HMGA1, HMGA2, HMGA2-AS1, HMGB1,
HMGB1P11, HMGB1P13, HMGB1P17, HMGB1P19, HMGB1P23, HMGB1P30, HMGB1P34, HMGB1P35, HMGB1P36, HMGB1P43, HMGB1P5, HMGB1P50, HMGB1P7, HMGB2, HMGB3, HMGB3P15, HMGB3P16, HMGB3P18, HMGB3P22, HMGB3P26, HMGB3P27, HMGB3P28, HMGB3P29, HMGB3P3, HMGB3P30,
HMGB3P31, HMGB3P4, HMGB3P6, HMGB4, HMGCL, HMGCLL1, HMGCR, HMGCS1, HMGCS2, HMGN1, HMGN1P13, HMGN1P14, HMGN1P15, HMGN1P16, HMGN1P19, HMGN1P31, HMGN1P33, HMGN1P5, HMGN1P6, HMGN1P8, HMGN1P9, HMGN2, HMGN2P22, HMGN2P26, HMGN3
